GO term: threonine aldolase activity
Species: Candida tropicalis MYA-3404
Database: Gene Ontology annotations
Description: Catalysis of the reaction: L-threonine = glycine + acetaldehyde.
Identifier: GO:0004793
Synonyms: L-threonine aldolase activity
Parent terms: is a aldehyde-lyase activity
Aspect: molecular function
Evidence codes: IEA electronic annotation

Genes annotated directly (2):
- CTRG_00533 (threonine aldolase): enables, IEA
- CTRG_03338 (threonine aldolase family protein): enables, IEA
